acute lymphocytic leukemia
Homo sapiens, PTMsigDB

Category: disease-associated sites curated by PhosphoSitePlus

Proteins with sites that go up (8):
- FLT3 (fms related receptor tyrosine kinase 3): R972-m2 up; R973-m2 up
- MYC (MYC proto-oncogene, bHLH transcription factor): S62 up; PMID 16855632
- NR3C1 (nuclear receptor subfamily 3 group C member 1): S134 up; PMID 24291004
- P68431: K79-m2 up
- PDP1 (pyruvate dehydrogenase phosphatase catalytic subunit 1): Y94 up; PMID 24962578
- SRSF1 (serine and arginine rich splicing factor 1): Y19 up; PMID 30320932
- STAT5A (signal transducer and activator of transcription 5A): S780 up; PMID 20508164
- STAT5B (signal transducer and activator of transcription 5B): S193 up; PMID 22442148

Proteins with sites that go down (2):
- MAPK3 (mitogen-activated protein kinase 3): T202 down; Y204 down; PMID 26073130
- NCF1 (neutrophil cytosolic factor 1): S359 down; PMID 26073130
